Relations of Homo sapiens ABCD4 in curated interaction databases, through Pathway Commons

ABCD4 interacts with ABCA2 (BioGRID) [PMID 33961781]; ATG9A (BioGRID) [PMID 33961781]; ATP2B2 (IntAct/BioGRID) [PMID 28514442]; ATP5F1B (IntAct/BioGRID) [PMID 30021884]; AVPR1B (BioGRID) [PMID 33961781]; C3orf52 (BioGRID) [PMID 33961781]; CD79A (BioGRID) [PMID 33961781]; CD83 (BioGRID) [PMID 33961781]; DLEU1 (IntAct/BioGRID/HPRD) [PMID 16169070]; ENTREP3 (IntAct/BioGRID) [PMID 28514442]; FAM234B (IntAct/BioGRID) [PMID 28514442, 33961781]; FCGRT (BioGRID) [PMID 33961781]; FSHR (IntAct/BioGRID) [PMID 28514442, 33961781]; GRIN2A (BioGRID) [PMID 33961781]; HSPB2 (IntAct/BioGRID) [PMID 26465331]; KCNA2 (BioGRID) [PMID 33961781]; KCNA5 (IntAct/BioGRID) [PMID 28514442]; KCNMB3 (BioGRID) [PMID 33961781]; LMBRD1 (IntAct) [PMID 27456980, 28572511]; MARCHF4 (BioGRID) [PMID 33961781]; MS4A15 (BioGRID) [PMID 33961781]; NKAIN1 (BioGRID) [PMID 33961781]; OR10H2 (BioGRID) [PMID 33961781]; PCDHA3 (IntAct/BioGRID) [PMID 28514442, 33961781]; PCDHGC4 (BioGRID) [PMID 33961781].
ABCD4 interacts with PDGFRB (IntAct/BioGRID) [PMID 28514442]; PEA15 (IntAct/BioGRID/HPRD) [PMID 16169070]; PTCHD3 (BioGRID) [PMID 33961781]; PUS1 (BioGRID) [PMID 33961781]; RNF149 (BioGRID) [PMID 33961781]; RXFP1 (BioGRID) [PMID 33961781]; SARAF (IntAct/HPRD) [PMID 16169070]; SCAP (BioGRID) [PMID 33961781]; SLC17A2 (IntAct/BioGRID) [PMID 28514442, 33961781]; TLR9 (BioGRID) [PMID 33961781]; TNFRSF10A (IntAct/BioGRID) [PMID 28514442]; TRIM67 (BioGRID) [PMID 36215168]; TTYH1 (BioGRID) [PMID 33961781]; XRCC6 (IntAct/BioGRID/HPRD) [PMID 16169070]; ZDHHC12 (BioGRID) [PMID 33961781].